# mRNA 5'-UTR binding (GO:0048027)

Organism: Homo sapiens
Source: miEAA, GO Annotations indirect mature

microRNAs (737):
hsa-miR-26b-5p, hsa-miR-221-3p, hsa-miR-4524a-3p, hsa-miR-4512, hsa-miR-4745-3p, hsa-miR-4726-3p, hsa-miR-4428, hsa-miR-892b, hsa-miR-219b-5p, hsa-miR-3671, hsa-miR-325, hsa-miR-181b-5p, hsa-miR-4446-5p, hsa-miR-5586-3p, hsa-miR-422a, hsa-miR-4446-3p, hsa-miR-103a-3p, hsa-miR-18a-3p, hsa-miR-877-3p, hsa-miR-3170, hsa-miR-125b-5p, hsa-miR-7160-3p, hsa-miR-383-5p, hsa-miR-374b-5p, hsa-miR-6886-3p,
hsa-miR-4495, hsa-miR-6879-5p, hsa-miR-5692c, hsa-miR-1256, hsa-miR-16-5p, hsa-miR-6771-5p, hsa-miR-2355-5p, hsa-miR-3158-5p, hsa-miR-4639-5p, hsa-miR-4478, hsa-miR-548ae-3p, hsa-miR-516b-5p, hsa-miR-4802-3p, hsa-miR-129-2-3p, hsa-miR-4474-3p, hsa-miR-148a-5p, hsa-miR-548h-3p, hsa-miR-625-5p, hsa-miR-138-5p, hsa-miR-23a-3p, hsa-miR-548l, hsa-miR-7108-5p, hsa-miR-142-5p, hsa-miR-519b-5p, hsa-miR-6808-5p,
hsa-miR-6794-5p, hsa-miR-335-5p, hsa-miR-510-3p, hsa-miR-5579-5p, hsa-miR-3688-3p, hsa-miR-200a-3p, hsa-miR-6817-3p, hsa-miR-6873-3p, hsa-miR-655-3p, hsa-miR-4285, hsa-miR-423-3p, hsa-miR-4445-5p, hsa-miR-1234-3p, hsa-miR-34a-5p, hsa-miR-4757-5p, hsa-miR-188-3p, hsa-miR-4685-5p, hsa-miR-1207-5p, hsa-miR-4794, hsa-miR-4448, hsa-miR-1299, hsa-miR-198, hsa-miR-548aj-3p, hsa-miR-6878-3p, hsa-miR-30c-5p,
hsa-miR-6756-5p, hsa-miR-433-5p, hsa-miR-3929, hsa-miR-320a-3p, hsa-miR-130b-5p, hsa-miR-6766-3p, hsa-miR-182-5p, hsa-miR-545-3p, hsa-miR-6853-3p, hsa-miR-498-5p, hsa-miR-4718, hsa-miR-3611, hsa-miR-5187-3p, hsa-miR-4747-5p, hsa-miR-548t-3p, hsa-miR-6513-3p, hsa-miR-548c-5p, hsa-miR-616-5p, hsa-miR-6766-5p, hsa-miR-548am-5p, hsa-miR-203a-3p, hsa-miR-3675-3p, hsa-miR-484, hsa-miR-6805-5p, hsa-miR-106b-5p,
hsa-miR-5580-3p, hsa-miR-4797-5p, hsa-miR-548w, hsa-miR-3927-3p, hsa-miR-3928-3p, hsa-miR-495-5p, hsa-miR-4633-5p, hsa-miR-548ap-3p, hsa-miR-4305, hsa-miR-8065, hsa-miR-4278, hsa-miR-7854-3p, hsa-miR-6740-3p, hsa-miR-4440, hsa-miR-337-3p, hsa-miR-548as-5p, hsa-miR-6071, hsa-miR-8062, hsa-miR-4430, hsa-miR-3661, hsa-miR-29a-3p, hsa-miR-6839-5p, hsa-miR-224-3p, hsa-miR-4777-5p, hsa-miR-24-1-5p,
hsa-miR-30a-3p, hsa-miR-3168, hsa-miR-3149, hsa-miR-105-5p, hsa-miR-3616-5p, hsa-miR-7160-5p, hsa-miR-8060, hsa-miR-200b-5p, hsa-miR-20b-3p, hsa-miR-101-5p, hsa-miR-30d-5p, hsa-miR-6771-3p, hsa-miR-1277-5p, hsa-miR-802, hsa-miR-6890-5p, hsa-miR-6128, hsa-miR-921, hsa-miR-642a-3p, hsa-miR-4720-5p, hsa-miR-3135b, hsa-miR-4271, hsa-miR-513b-5p, hsa-miR-106a-3p, hsa-miR-375-3p, hsa-miR-6131,
hsa-miR-6809-3p, hsa-miR-92a-1-5p, hsa-miR-4433b-5p, hsa-miR-548d-3p, hsa-miR-4999-5p, hsa-miR-744-5p, hsa-miR-6831-5p, hsa-miR-7111-5p, hsa-miR-129-5p, hsa-miR-1266-3p, hsa-miR-1260b, hsa-miR-642a-5p, hsa-miR-4537, hsa-miR-4782-5p, hsa-miR-2467-3p, hsa-miR-190a-3p, hsa-miR-3609, hsa-miR-4652-3p, hsa-miR-5008-5p, hsa-miR-582-5p, hsa-miR-148b-3p, hsa-miR-6735-5p, hsa-miR-19a-5p, hsa-miR-21-5p, hsa-miR-6811-3p,
hsa-miR-924, hsa-miR-7976, hsa-miR-548ay-5p, hsa-miR-139-5p, hsa-miR-3613-3p, hsa-miR-3692-5p, hsa-miR-130b-3p, hsa-miR-4496, hsa-miR-5680, hsa-miR-518f-5p, hsa-miR-371a-5p, hsa-miR-550b-3p, hsa-miR-6837-5p, hsa-miR-6077, hsa-miR-4662a-3p, hsa-miR-615-3p, hsa-miR-6735-3p, hsa-miR-634, hsa-miR-219a-1-3p, hsa-miR-378c, hsa-miR-6508-5p, hsa-miR-5192, hsa-miR-3148, hsa-miR-1914-5p, hsa-miR-4751,
hsa-miR-5706, hsa-miR-548bb-3p, hsa-miR-93-3p, hsa-miR-7112-5p, hsa-miR-4661-5p, hsa-miR-1281, hsa-miR-4429, hsa-miR-7852-3p, hsa-miR-1224-3p, hsa-miR-3174, hsa-miR-208b-5p, hsa-miR-181c-5p, hsa-miR-939-5p, hsa-miR-331-3p, hsa-miR-31-5p, hsa-miR-6833-3p, hsa-miR-5571-5p, hsa-miR-891a-3p, hsa-miR-598-3p, hsa-miR-2113, hsa-miR-3157-3p, hsa-miR-25-3p, hsa-let-7c-5p, hsa-miR-5011-5p, hsa-miR-99a-5p,
hsa-miR-129-1-3p, hsa-miR-410-3p, hsa-miR-548ab, hsa-miR-449a, hsa-miR-30a-5p, hsa-miR-4716-5p, hsa-miR-518c-5p, hsa-miR-3665, hsa-miR-3177-5p, hsa-miR-3945, hsa-miR-6089, hsa-miR-9-5p, hsa-miR-192-5p, hsa-miR-202-3p, hsa-miR-6814-5p, hsa-miR-32-5p, hsa-miR-96-3p, hsa-miR-4729, hsa-miR-7162-3p, hsa-miR-6738-5p, hsa-miR-5003-3p, hsa-miR-301a-5p, hsa-miR-4272, hsa-miR-6823-5p, hsa-let-7a-2-3p,
hsa-miR-342-3p, hsa-miR-6511a-5p, hsa-miR-4722-3p, hsa-miR-424-5p, hsa-miR-891b, hsa-miR-296-3p, hsa-miR-5195-5p, hsa-miR-3617-5p, hsa-miR-4632-5p, hsa-miR-548h-5p, hsa-miR-5588-5p, hsa-miR-5588-3p, hsa-miR-372-5p, hsa-miR-219a-5p, hsa-miR-3688-5p, hsa-miR-4477a, hsa-miR-1206, hsa-miR-556-5p, hsa-miR-367-5p, hsa-miR-3612, hsa-miR-937-5p, hsa-miR-6783-3p, hsa-miR-4651, hsa-miR-6885-3p, hsa-miR-30b-5p,
hsa-miR-889-3p, hsa-miR-6732-5p, hsa-miR-4524a-5p, hsa-miR-6717-5p, hsa-miR-7853-5p, hsa-miR-6868-3p, hsa-miR-3136-3p, hsa-miR-1914-3p, hsa-miR-548ac, hsa-miR-5584-5p, hsa-miR-5681b, hsa-miR-423-5p, hsa-miR-642b-3p, hsa-miR-4464, hsa-miR-4719, hsa-miR-6894-3p, hsa-miR-4789-3p, hsa-miR-7114-5p, hsa-miR-6733-5p, hsa-miR-374c-5p, hsa-miR-1231, hsa-miR-1827, hsa-miR-6502-5p, hsa-miR-6869-5p, hsa-miR-1343-5p,
hsa-miR-759, hsa-miR-6728-5p, hsa-miR-1910-3p, hsa-miR-6855-5p, hsa-miR-183-5p, hsa-miR-6739-5p, hsa-miR-6830-3p, hsa-miR-3116, hsa-miR-651-5p, hsa-miR-30e-5p, hsa-miR-1304-5p, hsa-miR-6836-5p, hsa-miR-585-5p, hsa-miR-4458, hsa-miR-494-5p, hsa-miR-1224-5p, hsa-miR-548ap-5p, hsa-miR-196b-5p, hsa-miR-4641, hsa-miR-4423-5p, hsa-miR-4699-5p, hsa-miR-4533, hsa-miR-338-3p, hsa-miR-122-3p, hsa-miR-3184-5p,
hsa-miR-518d-5p, hsa-miR-4443, hsa-miR-6829-5p, hsa-miR-3691-3p, hsa-miR-92a-3p, hsa-miR-6884-5p, hsa-miR-548aa, hsa-let-7c-3p, hsa-miR-548c-3p, hsa-miR-6727-3p, hsa-miR-877-5p, hsa-miR-186-5p, hsa-miR-19b-2-5p, hsa-miR-4502, hsa-miR-15a-5p, hsa-miR-6847-5p, hsa-miR-4307, hsa-miR-8076, hsa-miR-3128, hsa-miR-7159-5p, hsa-miR-607, hsa-miR-758-5p, hsa-miR-4302, hsa-miR-5692b, hsa-miR-1297,
hsa-miR-1226-5p, hsa-miR-1537-5p, hsa-miR-4753-3p, hsa-miR-548a-5p, hsa-miR-4763-3p, hsa-miR-410-5p, hsa-miR-335-3p, hsa-miR-200a-5p, hsa-miR-655-5p, hsa-miR-4670-3p, hsa-miR-6734-5p, hsa-miR-3191-5p, hsa-miR-664b-3p, hsa-miR-218-2-3p, hsa-miR-5010-3p, hsa-miR-4799-3p, hsa-miR-548j-3p, hsa-miR-4725-3p, hsa-miR-548b-5p, hsa-miR-4763-5p, hsa-miR-34b-3p, hsa-miR-485-5p, hsa-miR-543, hsa-miR-605-3p, hsa-miR-548au-5p,
hsa-miR-3924, hsa-miR-650, hsa-miR-505-5p, hsa-miR-4296, hsa-miR-1267, hsa-miR-19b-1-5p, hsa-miR-1301-3p, hsa-miR-548ah-5p, hsa-miR-6832-3p, hsa-miR-548ar-3p, hsa-miR-523-5p, hsa-miR-6074, hsa-miR-544a, hsa-miR-4766-5p, hsa-miR-6075, hsa-miR-107, hsa-miR-6895-3p, hsa-miR-3191-3p, hsa-miR-663b, hsa-miR-600, hsa-miR-7844-5p, hsa-miR-5187-5p, hsa-miR-874-5p, hsa-miR-7113-5p, hsa-miR-324-5p,
hsa-miR-6864-3p, hsa-miR-95-5p, hsa-miR-5194, hsa-miR-657, hsa-miR-6858-5p, hsa-miR-2681-3p, hsa-miR-519a-5p, hsa-miR-409-5p, hsa-miR-151a-5p, hsa-miR-548bb-5p, hsa-miR-4645-3p, hsa-miR-4659a-3p, hsa-miR-6793-3p, hsa-miR-6124, hsa-miR-1278, hsa-miR-513a-5p, hsa-miR-199b-5p, hsa-miR-19b-3p, hsa-miR-202-5p, hsa-miR-652-3p, hsa-miR-4795-5p, hsa-miR-193b-3p, hsa-miR-6877-3p, hsa-miR-548d-5p, hsa-miR-4774-5p,
hsa-miR-596, hsa-miR-522-3p, hsa-miR-455-5p, hsa-miR-4687-5p, hsa-miR-576-3p, hsa-miR-4716-3p, hsa-miR-374a-5p, hsa-miR-106b-3p, hsa-miR-874-3p, hsa-miR-4695-5p, hsa-miR-29b-1-5p, hsa-miR-7-5p, hsa-miR-548ae-5p, hsa-miR-4436b-3p, hsa-miR-4257, hsa-miR-193b-5p, hsa-miR-629-3p, hsa-miR-3123, hsa-miR-92b-3p, hsa-miR-4253, hsa-miR-6893-5p, hsa-miR-548a-3p, hsa-miR-4761-5p, hsa-miR-940, hsa-miR-6744-3p,
hsa-miR-513b-3p, hsa-miR-6840-3p, hsa-miR-133a-5p, hsa-miR-3678-3p, hsa-miR-653-3p, hsa-miR-3074-5p, hsa-miR-6824-5p, hsa-miR-5047, hsa-miR-5698, hsa-miR-6870-5p, hsa-miR-5690, hsa-miR-411-5p, hsa-miR-548p, hsa-miR-215-5p, hsa-miR-4680-3p, hsa-miR-4524b-5p, hsa-miR-4693-5p, hsa-miR-1227-3p, hsa-miR-99b-5p, hsa-miR-6733-3p, hsa-miR-3921, hsa-miR-4653-5p, hsa-miR-4748, hsa-miR-518e-5p, hsa-miR-4703-3p,
hsa-miR-3652, hsa-miR-6769b-5p, hsa-miR-767-3p, hsa-miR-548ak, hsa-miR-193a-5p, hsa-miR-4768-3p, hsa-miR-181a-5p, hsa-miR-1292-3p, hsa-miR-8485, hsa-miR-3163, hsa-miR-589-3p, hsa-miR-6086, hsa-miR-665, hsa-miR-181d-5p, hsa-miR-135b-3p, hsa-miR-6834-5p, hsa-miR-4795-3p, hsa-miR-4433a-5p, hsa-miR-548ar-5p, hsa-miR-4659b-3p, hsa-miR-4465, hsa-miR-92a-2-5p, hsa-miR-6500-3p, hsa-miR-630, hsa-miR-4325,
hsa-miR-1343-3p, hsa-miR-636, hsa-miR-892a, hsa-miR-301b-5p, hsa-miR-4275, hsa-miR-203a-5p, hsa-miR-4493, hsa-miR-24-3p, hsa-miR-646, hsa-miR-3605-5p, hsa-miR-6772-3p, hsa-miR-6832-5p, hsa-miR-3153, hsa-miR-4722-5p, hsa-miR-3144-5p, hsa-miR-369-3p, hsa-miR-195-5p, hsa-miR-656-3p, hsa-miR-559, hsa-miR-548o-5p, hsa-let-7i-5p, hsa-miR-4265, hsa-miR-6514-3p, hsa-miR-4694-3p, hsa-miR-4653-3p,
hsa-miR-6828-3p, hsa-miR-3124-3p, hsa-miR-548f-3p, hsa-miR-6764-5p, hsa-miR-26a-5p, hsa-miR-2861, hsa-miR-100-5p, hsa-miR-1915-3p, hsa-miR-1301-5p, hsa-miR-4322, hsa-miR-7157-5p, hsa-miR-7156-3p, hsa-miR-6778-3p, hsa-miR-196a-5p, hsa-miR-548i, hsa-miR-101-3p, hsa-miR-3919, hsa-miR-4782-3p, hsa-miR-218-5p, hsa-miR-548ah-3p, hsa-miR-624-3p, hsa-miR-1538, hsa-miR-6838-5p, hsa-miR-4304, hsa-miR-7152-5p,
hsa-miR-1468-3p, hsa-miR-664a-5p, hsa-miR-92b-5p, hsa-miR-641, hsa-miR-486-3p, hsa-miR-125a-3p, hsa-miR-338-5p, hsa-miR-548az-3p, hsa-miR-210-5p, hsa-miR-3200-5p, hsa-miR-320d, hsa-miR-505-3p, hsa-miR-134-3p, hsa-miR-3978, hsa-miR-8067, hsa-miR-6734-3p, hsa-miR-526a-5p, hsa-miR-6504-3p, hsa-miR-24-2-5p, hsa-miR-378a-3p, hsa-miR-642b-5p, hsa-miR-4743-3p, hsa-miR-4689, hsa-miR-4268, hsa-miR-216b-3p,
hsa-miR-17-5p, hsa-miR-219b-3p, hsa-let-7g-5p, hsa-miR-3667-3p, hsa-miR-631, hsa-miR-4999-3p, hsa-miR-425-5p, hsa-miR-942-3p, hsa-miR-6776-3p, hsa-miR-1976, hsa-miR-6132, hsa-miR-140-5p, hsa-miR-4310, hsa-miR-371b-5p, hsa-miR-941, hsa-miR-421, hsa-miR-3668, hsa-miR-208a-5p, hsa-miR-5581-3p, hsa-miR-488-5p, hsa-miR-6738-3p, hsa-miR-497-5p, hsa-miR-378j, hsa-miR-4684-5p, hsa-miR-548at-5p,
hsa-miR-548n, hsa-miR-4282, hsa-miR-3674, hsa-miR-4780, hsa-miR-124-3p, hsa-miR-4659a-5p, hsa-miR-3935, hsa-miR-4666a-5p, hsa-miR-1229-3p, hsa-miR-548aq-5p, hsa-miR-3121-3p, hsa-miR-3915, hsa-miR-4427, hsa-miR-544b, hsa-miR-935, hsa-miR-4330, hsa-miR-6769a-5p, hsa-miR-30d-3p, hsa-miR-548z, hsa-miR-7107-5p, hsa-miR-5582-3p, hsa-miR-19a-3p, hsa-miR-548e-3p, hsa-miR-493-5p, hsa-miR-6753-5p,
hsa-miR-708-3p, hsa-miR-520c-5p, hsa-miR-8068, hsa-let-7e-5p, hsa-miR-548g-3p, hsa-miR-4500, hsa-miR-1260a, hsa-miR-548x-3p, hsa-miR-6069, hsa-miR-7703, hsa-miR-508-3p, hsa-miR-15b-5p, hsa-miR-302f, hsa-let-7g-3p, hsa-miR-548j-5p, hsa-miR-449b-5p, hsa-let-7a-5p, hsa-miR-5087, hsa-miR-6780b-5p, hsa-miR-6499-3p, hsa-miR-6868-5p, hsa-miR-363-3p, hsa-miR-1257, hsa-miR-938, hsa-miR-7110-3p,
hsa-miR-6798-3p, hsa-miR-323b-5p, hsa-let-7f-5p, hsa-miR-3115, hsa-miR-494-3p, hsa-miR-199a-5p, hsa-miR-6779-3p, hsa-miR-373-5p, hsa-miR-517-5p, hsa-miR-606, hsa-miR-6789-5p, hsa-miR-4659b-5p, hsa-miR-503-5p, hsa-miR-6165, hsa-miR-8080, hsa-miR-4778-5p, hsa-miR-577, hsa-miR-377-5p, hsa-miR-197-3p, hsa-miR-98-5p, hsa-miR-548am-3p, hsa-miR-320b, hsa-miR-6729-3p, hsa-miR-6721-5p, hsa-miR-4649-3p,
hsa-miR-550a-3p, hsa-miR-200c-5p, hsa-miR-146a-3p, hsa-miR-320c, hsa-miR-6810-5p, hsa-miR-3679-5p, hsa-miR-6081, hsa-miR-6819-3p, hsa-miR-875-3p, hsa-miR-5585-5p, hsa-miR-6862-5p, hsa-miR-4652-5p, hsa-miR-627-5p, hsa-miR-6747-3p, hsa-miR-548y, hsa-miR-1185-5p, hsa-miR-548ad-5p, hsa-miR-128-3p, hsa-miR-30e-3p, hsa-miR-4723-5p, hsa-miR-4765, hsa-miR-8081, hsa-miR-548aq-3p, hsa-miR-34c-5p, hsa-let-7b-5p,
hsa-miR-579-3p, hsa-miR-4318, hsa-miR-6860, hsa-miR-3614-5p, hsa-miR-6796-3p, hsa-miR-214-5p, hsa-miR-4279, hsa-miR-4524b-3p, hsa-miR-573, hsa-miR-455-3p, hsa-miR-4490, hsa-miR-491-5p, hsa-miR-661, hsa-miR-7843-5p, hsa-miR-6126, hsa-miR-608, hsa-miR-6872-3p, hsa-miR-5696, hsa-miR-6875-3p, hsa-miR-18a-5p, hsa-miR-6746-5p, hsa-miR-7155-3p, hsa-miR-5196-5p, hsa-miR-526b-5p, hsa-miR-584-5p,
hsa-miR-4262, hsa-miR-8066, hsa-miR-5191, hsa-miR-519c-5p, hsa-miR-548e-5p, hsa-miR-6782-5p, hsa-miR-367-3p, hsa-miR-328-3p, hsa-let-7d-5p, hsa-miR-522-5p, hsa-miR-3672, hsa-miR-4768-5p
